trigger
Homo sapiens, Harmonizome dataset GeneRIF Biological Term Annotations

Set type: biological term
Association: gene-biological term associations from literature-supported statements describing functions of genes
Measurement: association by literature curation

Genes (419):
TLR2 CLN3 KDR ITGA2B HMOX1 RAC1 CBL CTCFL FBXO5 MAPK3 SLC8A1 BCL2L1 PANK2 LAG3 CDKN2B ITGA5 ABI3BP CAMKK2 IL1B EZR FABP4 CD1E SMAD2 FYN EIF2AK2
ROCK1 CD38 NOTCH1 AKT1 BAK1 IL33 MAPK11 CDKN1B BTRC PSMC1 SEMA3A DIABLO AOC3 HTT PTH RHOA LMNA CRH RPS6KB1 EIF5 CAPN10 TFRC GNRH2 FOSB DEK
CPT2 KIR2DS1 SP1 PABPC1 IGHE CRELD2 MGP MTOR CEACAM3 GNRH1 IL4 FGFR2 ICAM1 PAK1 TNFRSF8 PMAIP1 VWF BBC3 UBE2E2 NOX1 MASP1 MUC1 TRPM5 SAMHD1 SIAH1
KIR2DL1 LMNB1 RIGI ITGB1 ANTXR2 RELA KLRK1 LRP1 PAK2 PTGES STAT6 VCP FCER2 TACR1 LGALS8 CDKN1A TARDBP IFNA1 SCN5A TWIST1 MET CEBPB MLLT10 PIK3CG SPTLC1
TRPM8 MCL1 FADD APOH TF JAK2 CFL1 EPO HSPB8 IFNAR2 SOD1 KIF11 GSK3B UBE2K IQGAP1 EMILIN2 CD300LB NCR2 EIF4EBP1 ELANE KCNIP3 RTN3 EIF4H PLD1 ACE
COIL MAPK8 HMGB1 RBL2 ATF6 SCN1A MAZ KCNH1 AVPR2 PPARG KRT18 CD1D ITGB3 RIPK1 PRTN3 SPAST PRKCA UTP14C PTK2 PERP BRAF LAMA3 AURKA KIN PTPRC
HLA-DRB1 KCNH2 SYK KIR3DS1 BID HES1 CCL26 ERCC3 EIF1 TSLP EIF4E2 CDK1 CTLA4 DSG1 CDX2 EGF VDR MMP9 MARCO TLR9 CCNA2 SPTLC2 ABCB1 PDGFRA SHH
NUCLEOLIN IL2 GBA1 CMKLR1 HSPA4 PTP4A3 PSEN1 NCK1 AQP7 ATXN3 CD58 TFF2 NLRP3 HBB GPI ZBP1 TNFSF10 BCL2 CUL4A PTPN22 MAD2L1BP GP1BA CTSK VEGFA PRL
MIR106B MAPK1 CTNNB1 STAT3 JAK1 WNT1 PGR NR1I2 FMR1 FXN AREG IL24 XRCC6 MAPT CDC20 LAIR1 DDIT3 PLK2 ITGAV EIF4B GPBAR1 LGALS1 GADD45A HIF1A NEBL
PIK3CA IRF9 EIF2S1 HSPA1A HFE INS TAC1 RYR2 KCNK1 CHN1 APOBEC3G NEB SIAH2 CCND1 TGFBR2 NOD1 SELE S100A9 BCL2L11 FLT1 IKBKB PSEN2 CD40 WNK1 IRF3
RARRES2 SDC4 F8 PLA2G2A CSPG4 PDCD1 PECAM1 PTGDR2 RSF1 PRKAA1 CASP2 NOL3 CD46 AMFR EIF1AX GPER1 HNF4A COL7A1 PANX1 PRKAG1 H2BC26 RASSF1 PTK2B SON CACNA1E
HIPK2 TRPA1 HNF1A EEF2K CD40LG ANPEP CTCF NRP2 SPP1 CRHR1 LGALS9 MANF CASP3 COL10A1 TTR GP6 POLR2A TRB SNCA MADCAM1 NHLRC1 PRNP IL27 CTSD NOD2
GATA4 STAT2 HSPB2 PPP1R15A AICDA ADM LHCGR FCGR2B NPM1 ITGAM ELK3 SMURF1 TLR3 TP53 CUL4B IFNB1 NOTCH3 MBL2 BAX PTTG1 PRKCB NFKB1 ORAI1 CASP8 PARP1
FUT4 ADAMTS13 PLCG1 IL18 GHSR REL MAPK14 NFIX BIRC6 CTSL TG SOD2 MBP TNF IDE FUS FCER1A ALOX15 TRNT1 KLK7 CDK2 GABRG2 EPM2A ELAVL1 CCNB1
SDC1 AQP1 APP CDKN2A CT45A1 FGFR1 NOS3 MCHR1 NCAM1 SLC9A1 CXCL8 F2RL1 STAT1 PLCG2 MDM2 DGUOK IFNG ERCC4 LEP MPL HSPB1 IL10 KISS1 CTTN PARK7
CDH1 APOE ACVR1B SMAD7 FAS MSR1 MRC1 SLAMF1 KLK6 TGFB1 IFI16 IL37 NT5E TRPV1 MIR192 RHOF VAPB NR1H3 MYL2 PRKAB1 CXCL9 ATP1A1 MYC KISS1R TLR4
ITGB2 EGFR ITPR3 RB1 MYCN TLR5 HRK SOX9 CLN6 ERBB2 TP73 ARHGAP1 STAU1 HSPD1 PLK1 KL WAPL ATF4 BIRC2
